Transcription factor: CUX1 (cut like homeobox 1)
Species: Homo sapiens
Database: ChEA3, GTEx co-expression library
Content: the 300 genes whose expression follows the factor's most closely across GTEx samples

Co-expressed genes (300):
KIAA1614, BCL9, PHF2, PCDHB18P, PRDM11, RBFOX2, ZNF532, RAMP1, IGSF9B, NCAM1-AS1, TBC1D1, CBX7, MECP2, PPP1R12B, ZFPM2, CACNA1C, DIXDC1, SLC26A10P, NPR2, ZNF835, PRUNE2, RAB9B, PCDHGA5, ARHGEF25, TSPAN18,
COX20, PCDHB12, ERC1, ZBTB4, ZNF781, TLE2, PTCHD1, KANK2, SKI, FZD7, SORBS1, DIP2C, NXT2, SRF, NUP50, PALLD, MICAL3, METTL24, PBX1, ZDHHC15, TTC28-AS1, ZSCAN26, ANKRD6, PCDHB15, LINC01772,
TCEAL1, CROCCP3, CTF1, MICAL2, SLMAP, GJC1, POMGNT2, PCDHB14, TRIM3, FBXL22, INPP5A, BAG2, PGM5, RNF150, HERC2, NIBAN1, SRSF9, RAB23, KCNMA1, ARVCF, MYOCD, ILK, TGFB1I1, LINC01266, TSPAN9,
ANKS6, H2AZ2, CADPS2, PDZRN3, MINDY2, SPOP, TPM1, SVIL, ARHGEF17, KCNQ4, SPEG, NFIA, LIMS2, MSRB3, SCMH1, LINC01797, NBEA, EZH2, ZMYND11, PCDHB10, NXPH3, VEZF1, MTCL2, NRXN3, PLCB4,
LINC01798, GEN1, RMI2, ZNF337, DAB2IP, FDXACB1, PCBP4, HAND2, LINC00304, ZNF248, SGCB, ZNF727, INAFM2, DTX3, KLHL42, CAPZA1, TRANK1, ZNF217, KLHL23, RUNX1T1, TNRC6C, TRPC1, ZNF362, BMPR1A, LINC01278,
PGBD1, DMPK, PCDHGA6, TSPAN2, UTP18, ZNF34, RNASEH2C, WSCD2, SELENOM, KNTC1, JPH2, KCNMB1, GPR161, MBD5, MAGI2-AS3, ZBED8, FOXJ2, MTCL1, MMS22L, DNAJB5, DSN1, PCDHB9, LRCH3, HAND2-AS1, ZNF112,
MYLK, ARMC8, BRIP1, PLK4, TSTD2, STON1, FAM20B, LURAP1, MPDZ, VCL, FGFR1, ZNF704, ZNF493, MRGPRF, ANKLE2, MXRA7, PKD1, RBFOX3, AJM1, HACD1, TSPYL3, DCHS1, COL13A1, NECAP2, ARPC5L,
FANCD2, HECTD2, BBS1, MID1, LTBP3, ZNF354C, FREM1, ZNF615, CALD1, VPS45, ATP8B2, C6orf62, CDR2L, ITPR1, PCDHGA2, ZNF454, FILIP1, FANCI, MAP3K20, GATAD2A, DMD, MPP3, MAP3K12, ZNF675, TDP1,
ZNF491, PDE3A, ZMYND19, EMSY, NRAS, TEX264, RBPMS2, RNF146, CACNB2, MSH5, FERMT2, C3orf18, RCC2, GPC4, ALS2, TROAP, RTL5, KLHL3, APTX, PTGIS, PTBP3, ZNF702P, ZNF48, INTS7, RALGPS2,
ADSS2, MCM4, DGKG, L3MBTL4, TCEAL3, PDLIM7, TTK, ZNF780B, HSPB8, TMEM252, CCNI, ADD1, STIL, TERF1, WWTR1, POC1A, PCDHA3, RPRD2, VRK1, VWC2, CYP2U1, CDCA5, RFWD3, CNN1, SLBP,
SMAD4, RANGAP1, PCDHA2, CKS2, LRCH2, NRP2, ZC4H2, ZWINT, PTMS, SERTAD4-AS1, SMAD9, CDCA8, CCDC9B, FSCN1, TNRC18, KIF13A, NUF2, BUB1B, P3H3, EN2, CDC45, PDK2, DUSP3, ZNF142, ZNF32,
ZNF660, GFOD3P, PKD2, ETV1, NEXN, CCNB2, TSHZ3, AP1G1, SKOR1, ROR2, TCEAL4, KCNAB3, PCDHB5, KIDINS220, ZNF181, SHF, CNPY1, CUEDC1, APH1A, SYNE1, RGS11, BICD1, YTHDF2, FRY, EMILIN1
